regulation of cardiac muscle hypertrophy
Gallus gallus, Gene Ontology annotations

Any process that modulates the rate, frequency or extent of the enlargement or overgrowth of all or part of the heart due to an increase in size (not length) of individual cardiac muscle fibers, without cell division.

Identifier: GO:0010611
Parent terms: is a regulation of muscle hypertrophy; is a regulation of muscle adaptation
Regulates: regulates cardiac muscle hypertrophy
Child terms with annotated genes: positive regulation of cardiac muscle hypertrophy (9); negative regulation of cardiac muscle hypertrophy (6); regulation of cardiac muscle hypertrophy in response to stress (3)
Aspect: biological process
Evidence codes: IBA biological aspect of ancestor; IEA electronic annotation

Genes annotated directly (2):
- BMP10 (bone morphogenetic protein 10): involved in, IEA
- LMCD1 (LIM and cysteine rich domains 1): involved in, IBA; IEA

Further genes annotated to more specific terms (13):
- IGF1 (insulin like growth factor 1)
- CAV3 (caveolin 3)
- MEF2A (myocyte enhancer factor 2A)
- HAND2 (heart and neural crest derivatives expressed 2)
- TRPC3 (transient receptor potential cation channel subfamily C member 3)
- GATA5 (GATA binding protein 5)
- ADRA1B (adrenoceptor alpha 1B)
- ATP2B4 (ATPase plasma membrane Ca2+ transporting 4)
- NOTCH1 (notch 1)
- MTPN (myotrophin)
- PDE9A (phosphodiesterase 9A)
- A0A8V0Z6Z5
- P2RX4 (purinergic receptor P2X 4)
